'de novo' NAD+ biosynthetic process from L-aspartate
Escherichia coli K-12, Gene Ontology annotations

The chemical reactions and pathways resulting in the formation of nicotinamide adenine dinucleotide (NAD+), beginning with the catabolism of L-aspartate into the precursor quinolinate. NAD+ is a coenzyme that interconverts with its reduced form, NADH, in many redox and catabolic reactions.

Identifier: GO:0034628
Synonyms: 'de novo' NAD biosynthetic process from L-aspartate; nicotinamide nucleotide anabolism from aspartate; nicotinamide nucleotide biosynthetic process from aspartate; nicotinamide nucleotide formation from aspartate; nicotinamide nucleotide synthesis from aspartate
Parent terms: is a aspartate metabolic process; is a NAD+ biosynthetic process; is a proteinogenic amino acid metabolic process
Aspect: biological process
Evidence codes: IBA biological aspect of ancestor; IDA direct assay; IMP mutant phenotype

Genes annotated directly (5):
- nadA (quinolinate synthase): acts upstream of or within, IMP PMID:15967443; IMP PMID:4353874; IMP PMID:4865540 | involved in, IBA
- nadB (L-aspartate oxidase): acts upstream of or within, IMP PMID:4353874 | involved in, IBA
- nadC (quinolinate phosphoribosyltransferase (decarboxylating)): acts upstream of or within, IMP PMID:4319723
- nadD (nicotinate-nucleotide adenylyltransferase): acts upstream of or within, IMP PMID:12949168
- nadE (NH3-dependent NAD(+) synthetase): acts upstream of or within, IDA PMID:10544053; IMP PMID:21742902
